XENON
Homo sapiens, DSigDB

Evidence: text mining of abstracts

Genes named with it (10):
- PVALB (parvalbumin): PMID 20237695, 23388390, 20409486, 21967761, 21805122, 23192025
- CASP3 (caspase 3): PMID 22615878, 21674582, 22470401, 20613483, 23710625, 22260254
- CFB (complement factor B): PMID 23748416, 23758192, 23899927, 22432318, 25001620, 23934278
- RUNX2 (RUNX family transcription factor 2): PMID 22047277, 21712797, 20976497, 21283188, 23364599
- TRAPPC9 (trafficking protein particle complex subunit 9): PMID 21626864, 24861600, 23335252, 22564301, 20570449, 20207600
- SLC25A20 (solute carrier family 25 member 20): PMID 23862500, 23591069, 24377428, 22293720, 22425822, 22728782
- PMP2 (peripheral myelin protein 2): PMID 22435447, 23066811, 21804992, 24682724, 24289349, 19994867
- CYREN (cell cycle regulator of NHEJ): PMID 21789173, 23705676, 20392049, 22213334, 24731261, 21799169
- BCL2 (BCL2 apoptosis regulator): PMID 24277726, 20613483, 22610177, 20472713, 23934278
- RHO (rhodopsin): PMID 20697777, 24446237, 20564539, 24221507, 20574416, 24013579
